Progenitor cells, Adipose
Homo sapiens, singleCellBase

Subtypes: Interstitial progenitors; Primarily of progenitor cells; Progenitor_stem cells; Vat progenitor cell
Papers: Identification of a mesenchymal progenitor cell hierarchy in adipose tissue | Translocation of Viable Gut Microbiota to Mesenteric Adipose Drives Formation of Creeping Fat in Humans | Single-cell analysis of Human adipose tissue identifies depot and disease specific cell types
Tissue: Adipose

Markers, PMID 31023895 (3):
- CD55 (CD55 molecule (Cromer blood group))
- DPP4 (dipeptidyl peptidase 4)
- WNT2 (Wnt family member 2)

Markers, PMID 32991841 (4):
CD34 ICAM1 PPARG FABP4

Markers, PMID 32066997 (2):
CD34, CFD

Markers, PMID 32066997 (2):
- ITLN1 (intelectin 1)
- MSLN (mesothelin)
